Organism: Homo sapiens
Source: Enrichr library Rummagene kinases
Set type: gene sets mined from supplementary tables of open-access papers
Resource: https://rummagene.com/

Genes (36):
MLX, MMD, MMP10, MLLT3, MMP19, KMT2A, MMP13, MME, MMAB, MMAA, MMGT1, MMEL1, MLLT10, MLXIP, MMP1, MLYCD, MLLT1, MMP14, MMP17, AFDN, MMP12, MMACHC, MLPH, MMP16, MMP2,
MMP11, MLST8, MLLT6, KMT2C, KMT2E, MMP20, MLXIPL, MMD2, MMP15, MLLT11, MMADHC

Gene list: PMC10247733-41408 2023 863 MOESM2 ESM.pdf-323-MLKL MLKL
Study: PMC10247733
